Disease: agammaglobulinemia
Species: Mus musculus
Database: Alliance of Genome Resources disease annotations
Description: A B cell deficiency that is caused by a reduction in all types of gamma globulins.
Identifier: DOID:2583
Synonyms: agammaglobulinemias; hypogammaglobulinemia; hypogammaglobulinemias; mu heavy chain deficiency
Parent terms: is a monogenic disease; is a lymphoproliferative syndrome; is a B cell deficiency; is a blood protein disease
Child terms with annotated genes: agammaglobulinemia 4 (1); isolated growth hormone deficiency type III (1); immunodeficiency 100 (8); neurodevelopmental disorder with hypotonia, poor growth, dysmorphic facies, and agammaglobulinemia (1); agammaglobulinemia 5 (1); agammaglobulinemia 2 (1); agammaglobulinemia 1 (1); agammaglobulinemia 3 (1); agammaglobulinemia 6 (1); agammaglobulinemia 7 (1); agammaglobulinemia 9 (1); agammaglobulinemia 10 (1); autosomal recessive osteopetrosis 7 (1); immunodeficiency 59 (1); common variable immunodeficiency (22); X-linked agammaglobulinemia (3); adenosine deaminase deficiency (1); Agammaglobulinemia 8 (1)
Evidence codes: IEA electronic annotation

Associated genes (3):
- Blnk (B cell linker): implicated via orthology, IEA based on BLNK (Hsa)
- Btk (Bruton agammaglobulinemia tyrosine kinase): implicated via orthology, IEA based on BTK (Hsa)
- Lrrc8a (leucine rich repeat containing 8A VRAC subunit A): implicated via orthology, IEA based on LRRC8A (Hsa)

Further genes annotated to more specific terms (43):
Ms4a1, Prkcd, Sel1l, Ada, Oas1g, Cd81, Ighm, Il21r, Tnfrsf13b, Spi1, Pecam1, Slc39a7, Hyou1, Nfkb2, Irf2bp2, Oas1b, H2-Ab1, Tnfrsf13c, Sec61a1, Icos, Oas1e, Cd79a, Tnfrsf11a, Oas1d, Ikzf1,
Pik3r1, Mbl2, Igll1, Oas1a, Dclre1c, Cd79b, Oas1c, Cr2, Oas1h, Lrba, Fcgr2b, Fcgr3, Oas1f, Sh3kbp1, Tcf3, Nfkb1, Cd19, Il21
